Organism: Homo sapiens
Source: Enrichr library PFOCR Pathways 2023
Set type: genes read from a pathway figure of a published paper
Resource: https://pfocr.wikipathways.org/

Genes (25):
- INHBB (inhibin subunit beta B)
- BMP6 (bone morphogenetic protein 6)
- TGFBR2 (transforming growth factor beta receptor 2)
- ROCK2 (Rho associated coiled-coil containing protein kinase 2)
- FST (follistatin)
- INHBA (inhibin subunit beta A)
- THBS2 (thrombospondin 2)
- BMP4 (bone morphogenetic protein 4)
- MAPK1 (mitogen-activated protein kinase 1)
- RBX1 (ring-box 1)
- ACVR1 (activin A receptor type 1)
- SMURF2 (SMAD specific E3 ubiquitin protein ligase 2)
- SP1 (Sp1 transcription factor)
- SMAD3 (SMAD family member 3)
- MYC (MYC proto-oncogene, bHLH transcription factor)
- TNF (tumor necrosis factor)
- ROCK1 (Rho associated coiled-coil containing protein kinase 1)
- SMAD7 (SMAD family member 7)
- THBS1 (thrombospondin 1)
- SMAD2 (SMAD family member 2)
- RBX1-PS
- TGFBR1 (transforming growth factor beta receptor 1)
- THBS3 (thrombospondin 3)
- IFNG (interferon gamma)
- TGFB2 (transforming growth factor beta 2)

Gene list: PMC6097464 SF11
Study: PMC6097464
